Organism: Gallus gallus
Source: Gene Ontology annotations
Aspect: cellular component
Further genes annotated only to more specific terms: 378
Evidence codes: IBA biological aspect of ancestor; IEA electronic annotation; ISS sequence or structural similarity

Genes annotated directly (11):
- AIFM2 (apoptosis inducing factor, mitochondria associated 2): is active in, IBA | located in, ISS; IEA
- ALPL (alkaline phosphatase, biomineralization associated): is active in, IEA
- BECN1 (beclin 1): located in, IEA; ISS
- MT-CO2: is active in, IBA | located in, IEA
- NAT8L (N-acetyltransferase 8 like): is active in, IBA | located in, IEA
- PGAM5: is active in, IEA
- PLEKHN1 (pleckstrin homology domain containing, family N member 1): is active in, IBA | located in, IEA
- SLC25A1 (solute carrier family 25 member 1): is active in, IEA | located in, IEA
- SLC39A9 (solute carrier family 39 member 9): located in, IEA; ISS
- TMEM70 (transmembrane protein 70): is active in, IBA | located in, ISS
- TOMM70: is active in, IEA | located in, IEA

Genes annotated directly: located in, IEA (110):
CARD19, COX10, TIMM21, RCC1L, RARS2, SLC25A19, NDUFB6, TMEM14A, GPAM, RNF144B, ATP5L, COX4I1, STX17, HSD3B1, COQ10A, OMA1, COQ8A, ACAD9, COA3, GHITM, BNIP1, CANX, NDUFA6, SLMAP, COX1,
ABHD6, BAK1, TMEM126A, IKBKE, SLC25A15, CLU, SFXN4, CCDC90B, GPER1, ATP5G2, UQCRFS1, ACSL6, DLC1, ATP5G3, PEMT, A0A8V0X7R9, STARD13, GPD2, HKDC1, NDUFA9, NDUFAB1, ABCB10, PLD6, EXD2, FLVCR2,
DARS2, MT-ND1, COX14, VDAC2, ATP5MK, ATPSCKMT, SFXN1, BCL2, VRK2, ATG9A, SLC25A20, RHBDD1, GRAMD4, SLC30A9, ABCB8, TRAF3IP3, ATP5G1, AGK, MTNAP1, HTRA2, SFXN3, KIF28P, SLC22A4, COQ10B, SLC25A33,
A0A8V0Z9H7, BNIP3L, CYP11A1, APOOL, COX5A, COX6A1, TSPO, MCUR1, KMO, BCL2L1, SFXN5, NDUFS3, HK1, APOO, MT-ATP8, AFG1L, HIGD2A, BNIP3, NDUFA4, ABCB7, HIGD1C, ACAD11, TMX2, PRKCA, SLC22A3,
PPOX, VPS13A, ATP5B, SFXN2, LOC107056270, MT-CO3, LOC121108947, NDUFAF4, LRRK2, FECH

Genes annotated directly: is active in, IBA (4):
IFI27L2 OPA1 SDHB SLC25A37

Genes annotated directly: located in, ISS; IEA (4):
- NRP1 (neuropilin 1)
- PLN (phospholamban)
- SORD (sorbitol dehydrogenase)
- UBIAD1 (UbiA prenyltransferase domain containing 1)

GO term: mitochondrial membrane
Either of the lipid bilayers that surround the mitochondrion and form the mitochondrial envelope.
Identifier: GO:0031966
Parent terms: is a organelle membrane; part of mitochondrial envelope
Child terms with annotated genes: mitochondrial outer membrane (134); mitochondrial inner membrane (320)
